Organism: Homo sapiens
Source: Harmonizome dataset GO Molecular Function Annotations 2023
Set type: molecular function
Association: gene-molecular function associations from curated gene annotations
Measurement: association by literature curation

Genes (72):
- ATRX (ATRX chromatin remodeler)
- BPTF (bromodomain PHD finger transcription factor)
- CBX1 (chromobox 1)
- CBX2 (chromobox 2)
- CBX3 (chromobox 3)
- CBX5 (chromobox 5)
- CBX6 (chromobox 6)
- CBX8 (chromobox 8)
- CDY1 (chromodomain Y-linked 1)
- CDYL (chromodomain Y like)
- CHD1 (chromodomain helicase DNA binding protein 1)
- CHD8 (chromodomain helicase DNA binding protein 8)
- CXXC1 (CXXC finger protein 1)
- DPF2 (double PHD fingers 2)
- DPPA3 (developmental pluripotency associated 3)
- FMR1 (fragile X messenger ribonucleoprotein 1)
- GET1 (guided entry of tail-anchored proteins factor 1)
- GLYR1 (glyoxylate reductase 1 homolog)
- HDGFL2 (HDGF like 2)
- ING1 (inhibitor of growth family member 1)
- ING2 (inhibitor of growth family member 2)
- ING3 (inhibitor of growth family member 3)
- ING4 (inhibitor of growth family member 4)
- ING5 (inhibitor of growth family member 5)
- JMJD7 (jumonji domain containing 7)
- KDM4A (lysine demethylase 4A)
- KDM5A (lysine demethylase 5A)
- KDM7A (lysine demethylase 7A)
- KDM8 (lysine demethylase 8 (putative))
- KMT2E (lysine methyltransferase 2E (inactive))
- L3MBTL1 (L3MBTL histone methyl-lysine binding protein 1)
- L3MBTL2 (L3MBTL histone methyl-lysine binding protein 2)
- LRWD1 (leucine rich repeats and WD repeat domain containing 1)
- MBTD1 (mbt domain containing 1)
- MORC3 (MORC family CW-type zinc finger 3)
- MORC4 (MORC family CW-type zinc finger 4)
- MPHOSPH8 (M-phase phosphoprotein 8)
- MSH6 (mutS homolog 6)
- MSL3 (MSL complex subunit 3)
- MTF2 (metal response element binding transcription factor 2)
- NCAPD3 (non-SMC condensin II complex subunit D3)
- NCAPG2 (non-SMC condensin II complex subunit G2)
- PHF1 (PHD finger protein 1)
- PHF13 (PHD finger protein 13)
- PHF19 (PHD finger protein 19)
- PHF8 (PHD finger protein 8)
- PWWP2A (PWWP domain containing 2A)
- PYGO1 (pygopus family PHD finger 1)
- RAG2 (recombination activating 2)
- RRP8 (ribosomal RNA processing 8)
- SGF29 (SAGA complex associated factor 29)
- SPIN1 (spindlin 1)
- SPIN2A (spindlin family member 2A)
- SPIN2B (spindlin family member 2B)
- SPIN3 (spindlin family member 3)
- SPIN4 (spindlin family member 4)
- SUZ12 (SUZ12 polycomb repressive complex 2 subunit)
- TAF1 (TATA-box binding protein associated factor 1)
- TAF7 (TATA-box binding protein associated factor 7)
- TDRD3 (tudor domain containing 3)
- THAP7 (THAP domain containing 7)
- TP53BP1 (tumor protein p53 binding protein 1)
- TRIM24 (tripartite motif containing 24)
- TTLL12 (tubulin tyrosine ligase like 12)
- UHRF1 (ubiquitin like with PHD and ring finger domains 1)
- WDR5 (WD repeat domain 5)
- ZCWPW1 (zinc finger CW-type and PWWP domain containing 1)
- ZCWPW2 (zinc finger CW-type and PWWP domain containing 2)
- ZMYND11 (zinc finger MYND-type containing 11)
- ZMYND8 (zinc finger MYND-type containing 8)
- ZZEF1 (zinc finger ZZ-type and EF-hand domain containing 1)
- ZZZ3 (zinc finger ZZ-type containing 3)

Set: methylated histone binding
Interacting selectively and non-covalently with a histone protein in which a residue has been modified by methylation. Histones are any of a group of water-soluble proteins found in association with the DNA of plant and animal chromosomes. (Gene Ontology, GO_0035064)
Link: http://amigo.geneontology.org/amigo/term/GO:0035064
